GO term: low voltage-gated calcium channel activity
Species: Bos taurus
Database: Gene Ontology annotations
Description: Enables the transmembrane transfer of a calcium ion by a low voltage-gated channel. A low voltage-gated channel is a channel whose open state is dependent on low voltage across the membrane in which it is embedded.
Identifier: GO:0008332
Synonyms: low voltage gated calcium channel activity; low voltage-dependent calcium channel activity
Parent terms: is a voltage-gated calcium channel activity
Aspect: molecular function
Evidence codes: IEA electronic annotation

Genes annotated directly (1):
- CACNA1G (calcium voltage-gated channel subunit alpha1 G): enables, IEA
